Disease: spermatogenic failure 90
Species: Mus musculus
Database: Alliance of Genome Resources disease annotations
Description: A spermatogenic failure characterized by asthenozoospermia that has material basis in homozygous or compound heterozygous mutation in the ARMC12 gene on chromosome 6p21.31.
Identifier: DOID:0070589
Synonyms: SPGF90
Parent terms: is a autosomal recessive disease; is a spermatogenic failure
Evidence codes: IEA electronic annotation

Associated genes (1):
- Armc12 (armadillo repeat containing 12): implicated via orthology, IEA based on ARMC12 (Hsa)
